# alphav-beta3 integrin-IGF-1-IGF1R complex (GO:0035867)

Organism: Homo sapiens
Source: miEAA, GO Annotations indirect mature

microRNAs (340):
hsa-let-7a-2-3p hsa-let-7a-5p hsa-let-7b-5p hsa-let-7c-5p hsa-let-7d-5p hsa-let-7e-5p hsa-let-7f-5p hsa-let-7g-3p hsa-let-7g-5p hsa-let-7i-5p hsa-miR-1-3p hsa-miR-100-5p hsa-miR-10a-3p hsa-miR-10b-3p hsa-miR-122-5p hsa-miR-1226-3p hsa-miR-124-3p hsa-miR-1253 hsa-miR-125b-1-3p hsa-miR-125b-2-3p hsa-miR-125b-5p hsa-miR-1271-5p hsa-miR-1273h-5p hsa-miR-1275 hsa-miR-1277-5p
hsa-miR-128-3p hsa-miR-129-5p hsa-miR-1294 hsa-miR-1305 hsa-miR-130b-3p hsa-miR-130b-5p hsa-miR-133a-3p hsa-miR-133b hsa-miR-138-5p hsa-miR-139-5p hsa-miR-140-5p hsa-miR-141-3p hsa-miR-142-3p hsa-miR-143-3p hsa-miR-145-5p hsa-miR-1468-3p hsa-miR-149-3p hsa-miR-150-3p hsa-miR-152-3p hsa-miR-15b-3p hsa-miR-16-5p hsa-miR-17-3p hsa-miR-181b-5p hsa-miR-182-5p hsa-miR-1827
hsa-miR-183-5p hsa-miR-185-5p hsa-miR-18b-5p hsa-miR-190a-3p hsa-miR-190a-5p hsa-miR-190b-5p hsa-miR-1910-3p hsa-miR-192-5p hsa-miR-194-5p hsa-miR-196a-5p hsa-miR-199a-3p hsa-miR-202-3p hsa-miR-203a-3p hsa-miR-204-5p hsa-miR-206 hsa-miR-21-5p hsa-miR-211-3p hsa-miR-214-5p hsa-miR-215-5p hsa-miR-217-5p hsa-miR-218-5p hsa-miR-223-3p hsa-miR-223-5p hsa-miR-224-3p hsa-miR-224-5p
hsa-miR-24-3p hsa-miR-2467-3p hsa-miR-2682-5p hsa-miR-26a-5p hsa-miR-26b-5p hsa-miR-27a-3p hsa-miR-28-5p hsa-miR-297 hsa-miR-299-3p hsa-miR-29a-3p hsa-miR-302a-3p hsa-miR-302a-5p hsa-miR-302b-3p hsa-miR-302c-3p hsa-miR-302d-3p hsa-miR-302e hsa-miR-3065-5p hsa-miR-30a-5p hsa-miR-30b-3p hsa-miR-30c-1-3p hsa-miR-30c-2-3p hsa-miR-30c-5p hsa-miR-3122 hsa-miR-3124-3p hsa-miR-3125
hsa-miR-3148 hsa-miR-3163 hsa-miR-3175 hsa-miR-3180-5p hsa-miR-3191-5p hsa-miR-3197 hsa-miR-32-5p hsa-miR-3200-5p hsa-miR-320a-3p hsa-miR-329-3p hsa-miR-335-5p hsa-miR-338-3p hsa-miR-33a-3p hsa-miR-340-5p hsa-miR-342-3p hsa-miR-34a-3p hsa-miR-34a-5p hsa-miR-34b-5p hsa-miR-34c-5p hsa-miR-3609 hsa-miR-3613-3p hsa-miR-3617-3p hsa-miR-362-3p hsa-miR-363-5p hsa-miR-3646
hsa-miR-3662 hsa-miR-3689a-3p hsa-miR-3689b-3p hsa-miR-3689c hsa-miR-3689d hsa-miR-372-3p hsa-miR-373-3p hsa-miR-375-3p hsa-miR-376a-3p hsa-miR-376c-3p hsa-miR-377-3p hsa-miR-377-5p hsa-miR-378a-3p hsa-miR-383-3p hsa-miR-383-5p hsa-miR-3913-5p hsa-miR-3916 hsa-miR-3919 hsa-miR-3927-3p hsa-miR-3929 hsa-miR-3935 hsa-miR-3941 hsa-miR-421 hsa-miR-4260 hsa-miR-4273
hsa-miR-4284 hsa-miR-4299 hsa-miR-4310 hsa-miR-4423-3p hsa-miR-4433a-5p hsa-miR-4433b-5p hsa-miR-4456 hsa-miR-4458 hsa-miR-4478 hsa-miR-448 hsa-miR-449a hsa-miR-449b-5p hsa-miR-449c-5p hsa-miR-4500 hsa-miR-4508 hsa-miR-450a-1-3p hsa-miR-450a-2-3p hsa-miR-4511 hsa-miR-4525 hsa-miR-4535 hsa-miR-4539 hsa-miR-455-3p hsa-miR-4639-3p hsa-miR-4641 hsa-miR-4643
hsa-miR-4649-3p hsa-miR-4655-5p hsa-miR-466 hsa-miR-4662a-3p hsa-miR-4665-5p hsa-miR-4668-5p hsa-miR-4670-3p hsa-miR-4701-5p hsa-miR-4710 hsa-miR-4711-3p hsa-miR-4723-5p hsa-miR-4727-5p hsa-miR-4728-5p hsa-miR-4753-3p hsa-miR-4755-3p hsa-miR-4789-3p hsa-miR-4789-5p hsa-miR-4800-5p hsa-miR-483-3p hsa-miR-484 hsa-miR-485-5p hsa-miR-486-3p hsa-miR-486-5p hsa-miR-488-5p hsa-miR-492
hsa-miR-494-3p hsa-miR-497-5p hsa-miR-5001-3p hsa-miR-5003-5p hsa-miR-5010-5p hsa-miR-5011-5p hsa-miR-502-5p hsa-miR-503-5p hsa-miR-505-3p hsa-miR-5090 hsa-miR-511-3p hsa-miR-518c-5p hsa-miR-520a-3p hsa-miR-520a-5p hsa-miR-520b-3p hsa-miR-520c-3p hsa-miR-520d-3p hsa-miR-520e-3p hsa-miR-522-3p hsa-miR-525-5p hsa-miR-539-5p hsa-miR-544a hsa-miR-548ac hsa-miR-548ah-5p hsa-miR-548as-3p
hsa-miR-548at-5p hsa-miR-548az-5p hsa-miR-548bb-3p hsa-miR-548c-3p hsa-miR-548d-3p hsa-miR-548h-3p hsa-miR-548n hsa-miR-548q hsa-miR-548t-5p hsa-miR-548u hsa-miR-548z hsa-miR-551b-5p hsa-miR-5572 hsa-miR-5586-3p hsa-miR-567 hsa-miR-5681a hsa-miR-5693 hsa-miR-5698 hsa-miR-570-3p hsa-miR-574-5p hsa-miR-576-5p hsa-miR-577 hsa-miR-583 hsa-miR-588 hsa-miR-592
hsa-miR-597-5p hsa-miR-603 hsa-miR-6084 hsa-miR-6086 hsa-miR-6089 hsa-miR-6124 hsa-miR-6134 hsa-miR-625-5p hsa-miR-629-3p hsa-miR-630 hsa-miR-635 hsa-miR-6499-3p hsa-miR-6511a-5p hsa-miR-6513-5p hsa-miR-6514-3p hsa-miR-6516-5p hsa-miR-659-5p hsa-miR-665 hsa-miR-6727-5p hsa-miR-6731-5p hsa-miR-6738-3p hsa-miR-6739-3p hsa-miR-6740-5p hsa-miR-6745 hsa-miR-675-3p
hsa-miR-6751-5p hsa-miR-6762-3p hsa-miR-6764-3p hsa-miR-6765-5p hsa-miR-6770-5p hsa-miR-6771-3p hsa-miR-6774-5p hsa-miR-6775-5p hsa-miR-6779-5p hsa-miR-6780a-5p hsa-miR-6785-5p hsa-miR-6788-5p hsa-miR-6794-3p hsa-miR-6799-5p hsa-miR-6803-5p hsa-miR-6804-5p hsa-miR-6808-5p hsa-miR-6811-3p hsa-miR-6817-3p hsa-miR-6824-3p hsa-miR-6831-5p hsa-miR-6840-3p hsa-miR-6847-3p hsa-miR-6851-5p hsa-miR-6859-5p
hsa-miR-6861-3p hsa-miR-6867-5p hsa-miR-6870-5p hsa-miR-6873-3p hsa-miR-6880-5p hsa-miR-6883-5p hsa-miR-6884-3p hsa-miR-6884-5p hsa-miR-6893-5p hsa-miR-7-1-3p hsa-miR-7-5p hsa-miR-7106-5p hsa-miR-7109-5p hsa-miR-7110-3p hsa-miR-7111-5p hsa-miR-7151-5p hsa-miR-7156-5p hsa-miR-7157-5p hsa-miR-7159-5p hsa-miR-7160-5p hsa-miR-7161-3p hsa-miR-7161-5p hsa-miR-7847-3p hsa-miR-7855-5p hsa-miR-7977
hsa-miR-7978 hsa-miR-8060 hsa-miR-8071 hsa-miR-8085 hsa-miR-8485 hsa-miR-885-3p hsa-miR-885-5p hsa-miR-887-5p hsa-miR-92a-3p hsa-miR-92b-3p hsa-miR-940 hsa-miR-96-5p hsa-miR-98-5p hsa-miR-99a-5p hsa-miR-99b-5p
